MAP3K11 (Homo sapiens): relations recorded in curated interaction databases

MAP3K11 interacts with AKT1 (BioGRID/HPRD) [PMID 12458207]; APP (BioGRID) [PMID 12917434]; ATG9A (BioGRID) [PMID 34369648]; CBL (BioGRID) [PMID 19546888]; CDC37 (BioGRID) [PMID 15001580]; CDC42 (IntAct/BioGRID/HPRD) [PMID 9427749, 10799501, 20890305, 25241761, 31871319]; CHUK (BioGRID/HPRD) [PMID 10713178]; CLEC4G (IntAct/BioGRID) [PMID 18230642, 18624398]; COPS5 (IntAct/BioGRID) [PMID 20936779]; DLG4 (BioGRID) [PMID 11152698]; DSCAM (IntAct) [PMID 35914814]; EPS8 (BioGRID) [PMID 21988832]; ESR2 (BioGRID) [PMID 29509190]; F2 (BIND) [PMID 15299700]; GRIK2 (BioGRID) [PMID 22483987]; GSK3A (IntAct/BioGRID) [PMID 20368287]; GSK3B (BioGRID) [PMID 20368287]; HNF4A (BIND) [PMID 14988562]; HPCA (BioGRID) [PMID 36736316]; HPCAL1 (BioGRID) [PMID 36736316]; HSP90AA1 (BioGRID) [PMID 15001580, 24912674]; HSP90AB1 (BioGRID) [PMID 15001580, 35831314]; HSPA4 (BioGRID) [PMID 24912674]; IKBKB (BioGRID/HPRD) [PMID 10713178]; KIF17 (BioGRID) [PMID 9427749].
MAP3K11 interacts with KIF3A (BioGRID/HPRD) [PMID 9427749]; KIF3B (BioGRID) [PMID 9427749]; KIFAP3 (BioGRID) [PMID 9427749]; LATS1 (BioGRID) [PMID 33875576]; MAP2K1 (BIND) [PMID 15258589]; MAP2K4 (BioGRID) [PMID 10187804]; MAP2K7 (BIND/BioGRID/HPRD) [PMID 10187804, 15001580]; MAP3K12 (HPRD) [PMID 10187804]; MAP3K21 (BioGRID) [PMID 28757353]; MAP4K1 (IntAct/BioGRID/HPRD) [PMID 9346925, 11053428]; MAP4K2 (IntAct/BioGRID/HPRD) [PMID 11784851]; MAPK8 (IntAct) [PMID 25284480]; MAPK8IP1 (BioGRID/HPRD) [PMID 10490659, 16456539, 23172226]; MAPK8IP2 (BioGRID/HPRD) [PMID 10490659]; MAPK8IP3 (BioGRID/HPRD) [PMID 10629060]; NCALD (BioGRID) [PMID 36736316]; NCS1 (BioGRID) [PMID 36736316]; NF2 (IntAct) [PMID 20890305]; PIK3R1 (IntAct) [PMID 25284480]; PIN1 (BioGRID) [PMID 21988832]; PKM (IntAct) [PMID 24606918]; POGLUT2 (BioGRID) [PMID 36736316]; RAB5B (BioGRID) [PMID 35831314]; RAC1 (BioGRID/HPRD) [PMID 9427749, 31871319]; RAC2 (BioGRID) [PMID 31871319].
MAP3K11 interacts with RAC3 (BioGRID) [PMID 31871319]; RB1CC1 (BioGRID) [PMID 36736316]; RHOG (BioGRID/HPRD) [PMID 12376551]; RIGI (BioGRID) [PMID 32513696]; SH3RF1 (BioGRID/HPRD) [PMID 14504284]; SPG11 (IntAct); SPRTN (BioGRID) [PMID 33567341]; STUB1 (BioGRID) [PMID 24912674]; TOP3B (BioGRID) [PMID 35748872]; TRAF2 (BioGRID) [PMID 19586614, 19918265]; TRAF6 (BioGRID) [PMID 19586614, 23172226]; TRIM5 (BioGRID) [PMID 22078707]; YWHAZ (BioGRID) [PMID 33875576].
MAP3K11 is in a complex with CDC37 (CORUM) [PMID 15001580]; HSP90AA1 (CORUM) [PMID 15001580]; HSP90AB1 (CORUM) [PMID 15001580]; SH3RF1 (CORUM) [PMID 14504284].